# L-iditol 2-dehydrogenases (I2DH)

Organism: Drosophila melanogaster
Source: FlyBase gene groups

Members (2):
- Sodh2 (Sorbitol dehydrogenase 2)
- Sodh1 (Sorbitol dehydrogenase 1)

Identifier: FBgg0001070
Parent terms: subgroup of Alcohol dehydrogenases (nad-dependent) (ADHNAD)
